# diazinon

Organism: Homo sapiens
Source: DSigDB
Evidence: ChEMBL activity

Targets (1):
- CYP3A4 (cytochrome P450 family 3 subfamily A member 4): Potency 5011.9 nM
